# somatic blastomere

Organism: Caenorhabditis elegans
Source: WormBase anatomy annotations

Embryonic cell which descends from the same parent cell as a germline blastomere.

Genes expressed here (2):
- vbh-1 (RNA helicase): WBPaper00031012
- sem-2 (Transcription factor sem-2): partial, WBPaper00047042

Further genes annotated to more specific terms (203):
acl-2, adss-1, afd-1, age-1, akt-1, aldo-2, aman-2, apa-2, ape-1, aph-2, apx-1, B0495.7, bub-1, C14C11.2, C17G10.1, C17H11.4, C35D10.1, C37C3.9, C42C1.8, C44B9.3, C48B6.10, C50B6.3, C50E3.12, C50E3.13, C52B9.8,
cam-1, cbd-1, cdc-25.3, cec-1, cht-1, cisd-1, clu-1, cpg-2, crt-1, cup-5, cya-1, cyb-3, cyk-1, cyn-15, cyy-1, D1069.3, der-2, dhhc-3, dnc-1, dock-11, dpf-3, dtmk-1, duo-3, E02H4.6, eas-1,
eel-1, egg-1, egg-2, emc-1, epg-2, era-1, erfa-1, erm-1, exoc-7, F02H6.2, F08F3.6, F09E5.3, F14D7.2, F14E5.2, F14H3.4, F14H3.6, F16A11.1, F23H11.4, F40G12.11, F44E2.10, F52B5.2, F54D5.2, F54E12.2, F55H2.7, fcd-2,
fkh-2, flh-1, frm-7, ftt-2, gip-1, gld-1, glp-1, gly-9, gon-2, gpa-16, gpd-2, gtf-2H4, hcp-1, hcp-3, his-24, hlh-2, hmp-2, hsp-4, inx-3, K01G12.3, K08F4.3, klp-16, lbp-9, lem-3, let-2,
lsd-1, M01E11.1, M116.5, mars-1, mcat-1, mct-5, mdh-1, med-1, med-2, mes-3, mex-1, mex-3, mex-6, mfsd-13.1, mig-5, mix-1, mogs-1, mom-2, mrg-1, mrpl-50, neg-1, nhr-2, nob-1, npp-11, npp-14,
nra-2, ntl-2.1, oma-1, oma-2, ooc-5, pal-1, par-2, par-3, par-6, pcaf-1, perm-5, pes-10, pigv-1, pir-2, pkc-3, pkn-1, plk-1, plp-1, pos-1, pyc-1, pygl-1, pzf-1, R02F2.4, R09A8.2, rab-5,
ref-1, rme-1, rps-15, rskn-1, sacm-1L, sca-1, scc-1, sdn-1, sdz-30, sdz-33, sdz-36, sdz-4, set-3, skn-1, sld-2, sma-1, smn-1, spat-1, spdl-1, spn-4, stip-1, sumv-1, sun-1, syp-2, syx-16,
T21B10.4, T24D1.3, T24E12.1, T26C5.3, tag-276, tes-1, tol-1, trap-3, tres-1, unc-40, unc-59, unc-73, usp28, W05H9.4, wago-4, wrm-1, Y32H12A.8, Y39G10AR.9, Y48G10A.1, Y53C10A.6, Y54F10AM.11, Y57A10A.13, Y59A8B.12, Y5F2A.4, Y69H2.3,
zip-8, ZK1127.6, ZK688.5

Identifier: WBbt:0008447
Parent terms: is a embryonic cell
Child terms with annotated genes: C (45); AB (123); D (18); EMS (74)
